Organism: Homo sapiens
Source: Harmonizome dataset Sanger Dependency Map Cancer Cell Line Proteomics
Set type: cell line
Association: gene-cell line associations by differential expression of genes across cell lines
Measurement: protein expression by mass spectrometry

Higher abundance (99):
ACAD8, AHRR, ALMS1, AP2A2, AP2B1, AP2M1, ATP2A2, BCAM, BCAT2, CAPN1, CCDC33, CDC27, CDK1, CENPF, CEP131, CHID1, COIL, COX7C, COXFA4, CSTF3, CTSV, DAP3, DARS2, DHCR7, EIF4A3,
ERAL1, ERGIC3, FAM169A, FAR1, FMR1, FRRS1, GRIPAP1, GSTM3, HACL1, HELZ, HGFAC, HMGN3, HNRNPA0, HNRNPA3, HS1BP3, IRF2BP2, JAGN1, KRT1, KRT10, KRT17, KRT9, LAMP1, LENG1, LOC105374691, MPI,
MRPL37, MRPS7, MT-CO2, NARS2, NCOA5, NME6, NUDT16L1, OAT, PCYOX1, PIK3R4, PLD3, PRMT1, PWP1, RAB15, RAB1B, RAB5A, RAB5B, RBM34, RPRD1B, RUFY3, SARS2, SEC13, SEC61G, SF3B1, SFXN1,
SHROOM3, SLC25A4, SMCHD1, SNRNP27, STIM1, STRBP, SUN5, SYNGR2, TAMM41, TFAM, THNSL1, THOC2, TIAL1, TM7SF2, TM9SF4, TMEM43, TOP1, TRMT10C, UQCRFS1, VHL, VPS33A, WDR5, XPC, YARS2

Lower abundance (98):
AKR1E2, ALDH1B1, ANKZF1, ARIH2, ASCL1, BRCA2, CAMKMT, CCDC124, CCDC86, CD44, CDK5RAP3, CDYL, CIAO1, COPS7B, DCTN4, DDRGK1, DGCR8, DGKE, DNM1P26, DTYMK, ECT2, ELMO2, FANCA, FZD7, GAK,
GK, GMPPA, GUK1, HMBS, IGBP1, IMPACT, INTS5, KAT8, KDM4E, KMT2B, KRABD3, LDLR, LGALS3BP, LRRC8D, MBD2, MCFD2, METAP2, MOB2, MREG, MTFR2, MYO5A, NACC1, NEK7, NFKBIB, PARD3,
PHYH, PIN1, PLCD3, POLR2K, PPIL2, PPP1R14A, PRKRIP1, PTPRJ, RAD23A, RAVER1, RFT1, RNF103, RNF181, RPAP1, RPP14, RPS19BP1, RSRC1, SATB2, SEMA3D, SERPINB9, SFXN2, SLC20A1, SNX18, STAG1, STX17,
STX8, SYAP1, SYNPO2, TCIRG1, THBD, TIMM21, TMEM259, TMX1, TPRKB, TRABD, TRIP10, TRMT2A, TSR1, TSSC4, TUB, TXNL1, UBA5, UBE2H, WDR13, YEATS4, ZC3HAV1, ZNF281, ZNF598

Gene set: RERF-GC-1B
cell line derived from Gastric Carcinoma Metastasis (Cell Model Passports, SIDM00358)
Link: https://cellmodelpassports.sanger.ac.uk/passports/SIDM00358
